LTK (leukocyte receptor tyrosine kinase)
Homo sapiens, KEA3, mentha library

Content: binding partners from mentha

Interacting proteins (13):
EGFR, DUSP6, PKM, PIK3R1, SHC1, TNK2, RAF1, PTPN1, GRB2, CBL, PLCG1, MTMR14, ERRFI1
